# AT4G26030 (part 3 of 3)

Organism: Arabidopsis thaliana
Source: AGRIS AtRegNet

DAP-seq targets, PMID 27203113, continued:
AT3G58795, AT3G19520, CDKD1;1, AT3G13840, TIM44-2, CTC1, AT4G19570, AT3G06180, AT3G06920, ACS9, AT1G56320, AT1G56310, AT1G15940, ARP4A, AT3G58830, ADF1, PHF1, RLP6, AT5G07590, AT4G07580, PnsL1, AT1G53440, AT3G52210, GATA17, AT1G74060,
MLS, AT4G17950, AT4G12545, AT3G45220, AT1G56423, AT5G11130, AT5G19729, AT1G77600, SOS2, ICL, AT1G21420, AT2G47630, AT2G39240, PARP2, scpl6, AT1G74150, PyrD, SUT2, SDG20, AT1G25500, AT4G12915, AT1G07300, AT1G09176, NDP1, VSR3,
CRK25, AT5G17650, AT4G16745, AT3G28670, NQR, RHS14, ARF2, GLT1, GLU2, AT1G23000, CRS1, AT2G24020, AT2G22530, AT1G76620, PLA2-DELTA, OTP85, AT1G75230, MYB41, AT2G17710, AT5G25070, AT1G32190, AT1G30240, AT1G11230, AT1G30540, AT3G19370,
PRK1, CYP77B1, ARI8, AT3G17570, AT4G03115, AT2G25790, BGLU16, AT4G04520, MYB72, AT4G23885, AT2G44340, MRLK, AT2G04600, AT1G21730, HB26, AT2G17300, TGA3, NFD4, AT2G06845, AT5G53320, AT5G28465, LCBK1, AT5G10980, JMJ18, AT2G28980,
CEL5, ELF8, AT5G42092, AT1G33170, AT3G01015, AT2G41451, AT1G48990, TDT, AT5G56370, AT5G42700, AT4G14720, RLP20, AT5G40630, AT2G36720, AGP7, BSK5, AT1G35840, AT1G09440, AT2G44530, AT1G80280, AT5G47610, AT4G34810, SIP1, TTL2, AT1G61710,
RLP18, AT1G16600, AT5G56590, AUX1, AE7, AT1G02380, AT4G10630, cpHsc70-2, ABA1, AT5G67290, AMT1;2, CYP82C3, AT3G43126, AT1G24267, AT3G15920, AT3G55700, TPR1, AT5G14410, PERK11, LIF2, AT2G46360, TAF4, AT3G44160, AT4G37570, VAMP721,
XTH32, AT5G65380, BRIZ1, MAPKKK18, AT5G03490, AT4G18823, ATG8E, ROC1, AT3G46186, AT4G14020, AT1G80745, AVA-P1, AT5G18407, CLC-A, AT5G22140, MNS3, ADK1, GBF4, AT1G72200, AT1G70160, AT4G12690, CYCP3;2, SBT4.12, AT2G29780, AT5G61997,
AT5G42430, AT3G27350, AT1G32580, AT3G47295, MYB56, HA8, FMO, YSL8, AT4G28800, AT1G52615, AT2G38780, LBO1, AT2G37800, AT1G65710, RLP37, AT5G04810, TRN1, VGD1, AT1G19650, AT4G35690, AT3G53560, DNMT2, SPS2, AT5G40340, AT1G36110,
NRPB10, CYSA, AT1G50270, AT4G08220, AT5G10410, AT5G20500, AT4G02655, RIN4, MGT4, AT3G55646, AT3G56275, AT1G74460, AT3G01920, FLA1, AT3G49200, AT5G22170, CKL2, AT4G06599, AT1G18820, AT1G28447, CID6, AT1G65850, BIR1, AT5G64850, AT4G05620,
AT2G24660, ERF15, AT2G09820, AT1G76000, BCCP2, AT5G34581, ABCI11, AT1G69300, AT1G29790, AT1G18760, RALF1, AT3G62120, CRLK2, AT2G07310, SPDS1, HCF107, SAC9, AT5G67460, ATMIN7, AT4G26340, AT4G16465, AT2G16670, RSZ22a, AT2G33847, AT5G24190,
5PTASE11, AT5G66890, AT4G10820, AOP3, AT5G02930, AT1G64107, ALG10, AT4G08130, emb2411, SAD2, AT5G53710, AT3G22100, SMC3, AT5G44760, NAC010, AT5G42785, AT3G62380, AUR3, AT5G62770, ABA4, AT4G21640, MIR164b, AT2G14870, CYP705A6, AT2G29000,
AT1G61280, AT2G12340, CA1, AT1G09470, AT1G42745, AT4G28260, LPR2, ROP1, ELF3, D6PKL1, AUR2, AT2G19090, CSR1, AT5G15546, AT5G41530, FATB, AT2G25970, AT3G43303, AT4G12050, AT4G37100, AT2G01900, AT4G01810, NOI, PRP39-2, AT2G45540,
AT1G12050, AT5G16720, AT3G59270, PSAG, AT2G13623, GLN1;4, SUVR1, DIN9, CSD2, AT1G70990, AT1G15420, AT4G19390, AT1G11370, HMG1, CYP705A27, FLS2, PMI1, FER, HEMA3, RAD51, AT5G34848, AT4G11970, AT4G02420, BGLU47, AT4G38710,
AT3G53590, AT2G11530, AT5G60590, AT3G61825, AT5G27920, PPI2, AT1G09320, GLK2, PIL2, La1, OCT2, TOC75-I, AT5G43415, BRG2, AT1G03440, ATMAP65-6, AT3G45200, NTMC2T5.2, LHT2, AT3G24060, CKX2, AT5G47030, BGLU18, AT1G63205, NRT2:1,
AT4G36988, ASHH4, MAPKKK15, AT5G14360, EXPA8, MAG2, ERF7, ABO1, AT3G54360, AT4G05040, MBD7, AT1G11380, CYP81D7, AT5G54585, ABCG21, AT3G06962, AT5G13200, OBE1, AT2G43560, NCED5, AT1G36441, AT5G05090, sks11, AT2G18010, NAC038,
AT1G04840, AT4G27250, AT3G20360, AT1G09130, MTO1, AT5G14970, HMG, ECT11, ETFQO, AT1G78480, AT3G60150, AT3G18430, IRX3, AT5G43950, AT5G61670, SMO2-1, AT1G47565, AT3G12880, FPF1, AT1G35300, AT1G30515, CYP79B3, AT5G01610, AT5G14530, AT5G19230,
sks14, AT5G06670, AT1G74910, AT3G49050, AT2G20790, CYP735A2, AT3G06070, AT2G43140, AGP15, AT3G13280, AT1G05650, AT1G06760, LCR76, LPR1, AT3G47800, COBL11, AT4G14350, RGF4, AT5G53451, GH9B18, UGT88A1, AT5G07940, MIR2111b, AT4G12130, CLE5,
AT3G32455, AT4G27880, AT1G48840, AT1G52120, AT1G16020, WRKY24, AT3G49060, SWEET10, AT3G21480, SERAT1;1, AT2G18735, AT4G05160, AT2G34930, AT1G23970, AT4G31790, MEE62, ATG18B, CYP716A1, RPK1, AT4G14900, ABCG13, XPO1B, BSL3, EULS3, LSH9,
GAMT2, AT5G07610, AT2G02498, AT3G30214, AT3G46910, AT1G27750, CKS2, AT1G09310, AT1G07760, AT2G02490, AT5G51410, XW6, AT5G44390, AT1G75060, AT5G01090, AT2G31790, AT5G10745, emb2410, TAF11, UND, MED19A, ESB1, AT5G59105, AT1G12170, AT2G30940,
AT4G40000, AT1G80020, AT5G21070, TIR, MRU1, AT5G42830, AT5G27490, VAM3, AT5G34602, AOX1A, AT3G50050, AT1G63470, AT4G11810, AT3G23460, EMB2271, scpl29, AT3G42653, AT3G47680, APG2, AT2G05950, AT3G26605, GRF5, AT5G28692, LSH6, MYB10,
AL7, AGO9, RLP52, AT3G56580, PLDGAMMA3, CYP71B7, AT4G03100, RBOHD, AT5G35200, AT4G06534, AT2G22400, NAC096, XIE, CSY2, AT4G05250, BAM4, AT1G63720, AFB5, AT5G41320, AT1G62975, AT2G46150, NAC094, DRP4A, WIT1, RBP31,
AGL6, DOF1, AT4G25550, AT1G09750, AT3G20975, ZF14, AT1G31780, CNGC10, YUC5, AT5G18140, PSS1, ATRAD17, MYB77, AT5G24460, AT5G28010, CM1, AT4G27190, JAZ5, AT3G53402, AT1G26200, AT2G38970, AT1G48510, AT1G33475, ACYB-2, AT1G79870,
AT5G61890, TET14, ALMT6, AT2G13000, SK5, AT4G26485, AT4G02660, AT5G39785, AT3G16710, MKK3, AT5G52415, DSS1(V), VSR2, AT2G43720, AT3G13590, AT5G58370, GRF4, AT2G36295, AT2G43390, AT1G48090, AT3G06880, GLR3.5, AT1G01725, AT1G04910, AT4G08210,
UMAMIT19, FLA14, VAMP723, CPB, AT4G04150, AT5G43640, RL6, AT1G29950, UCL1, KAK, AT3G60560, IAGLU, AT3G50610, TIFY8, AT3G21650, AT1G32110, AT1G49390, AT5G49334, AT3G24005, AT1G32928, AGL80, TRM14, TET8, AT5G02570, LEA7,
AT5G42000, KRP2, PUM3, RTFL17, ACO3, AT5G12470, MKK2, AT1G55221, AT1G51840, ATMPK8, EMB2217, BGAL3, RD22, AT2G16510, AT3G53680, AT4G28150, AT1G61350, AT3G46630, AT3G45755, SCPL27, AT2G13660, AT5G44360, AT1G72540, AT1G47280, AT2G11640,
AT3G42180, MAM1, AT3G42350, AT3G59310, TPPF, CHX6A, AT5G64270, AT5G39730, AT3G29820, AT3G20010, AT3G01980, ASIL2, AT3G56410, CZF1, AT1G30090, AT2G34620, AT4G18670, AT5G02220, AT5G28300, AT4G02950, ddf2, IAA9, AT4G01355, MYB49, PEX13,
AT3G06240, AT1G73350, EMB2745, AT1G35400, AT2G32275, DET2, AT1G47946, AT5G51780, HAT22, AT2G40680, AT3G43820, AT3G02880, AT4G15740, AT1G07680, AT2G39360, CBL8, APM1, AT3G12965, AT1G77010, PSBQ-2, AT5G13810, AT3G54250, FLA17, LRX2, GPAT6,
AT1G32810, AT5G23460, AT3G19663, AT3G41768, FAF2, XTH31, AT2G28330, AT5G49950, AT2G29310, AT4G38225, AT3G29572, AT1G36220, AT4G33820, AT1G55260, AT3G50400, SUR1, CLE9, E2F1, AT3G48440, AT2G01250, 4CL1, AT5G52530, AT4G15980, AT1G11060, VHA-A1,
AT3G28720, UCC2, AT5G07225, AT2G47310, AT3G61700, AT1G74360, AT3G11210, BRXL4, AT3G19120, SEC10, AT4G17800, AT4G26130, ACD32.1, RAP2.4, AT5G26582, AT3G28295, AT5G28780, AT1G76800, AT2G33170, AT5G65980, CR4, UGT84B2, AT4G39838, CSLA02, AT1G03740,
AT5G19440, SUS5, AT5G15080, AT2G28370, ASA2, AT3G49162, CYP79F1, AT3G59650, LpxA, AT1G11340, MUG8, UGT72B3, AT4G36550, HSFB4, PLA2A, MEE26, PFS2, AT1G06590, AT5G55340, AT1G55680, AT5G35890, UBP14, AT1G15290, AT2G03958, AT5G02540,
AT4G36080, AT4G30825, AT5G38400, GGT1, AT4G32475, AT3G20510, RHS8, AT3G57500, UCC1, AMT1;3, Phox2, PMZ, TLP1, FRA3, AT2G16270, PDIL1-4, AT5G40450, AT5G09620, AT3G43050, DAD2, GRP5, TBL1, IQD23, DFL1, GSL09,
AT5G36080, AT1G37020, AT1G25390, GIL1, AGL81, WAV2, AT3G57470, SHA1, AT1G68070, CUL3, TMK1, AT3G54970, AT5G12410, DHNAT1, DBR1, AT4G10620, AT4G29680, GH9B13, AT2G44660, AT5G16380, AT2G04280, AT4G35980, AT3G62580, ANX2, BHLH101,
AT1G60020, AT3G47190, AT4G15730, ABCG5, AT3G43270, AT1G68620, AT1G79420, SWEET14, AT2G45910, AT4G33160, ENODL16, AT3G19360, CPN60A, CCR1, NPC2, BR6OX2, IMPL2, AT1G69760, AT1G64470, AT3G27250, MSH6, AT2G18115, AT4G20325, AT5G29560, AT5G62130,
NAC007, AT5G41071, CUL2, AT1G66290, AT5G18190, AT2G19802, AT2G05390, AT2G38646, EMB1241, AT1G21920, AT4G36648, AT3G43828, AT5G43745, AT2G37510, PDLP3, AT1G77370, AT5G28470, PRMT7, STT3B, AT3G43715, AT1G74055, AT1G69450, FLA7, AT4G22620, AT1G36495,
AT3G56370, emb2191, VIM1, GLTP3, CDKB2;2, AT3G44262, AT5G03640, GPAT1, AT1G43680, AT1G54310, AT4G13450, MIR159a, BLH3, TSB1, RAB7A, AT1G71240, AT1G56140, AT3G02390, AT1G22980, AT3G52550, SPDS2, AT5G28053, AT3G07910, AT4G32610, KCS3,
AT5G35910, CYP79B2, AT5G58000, ORP2B, G6PD5, AT5G53220, PIP2A, ALDH2C4, AT5G49420, FD3, PGR3, SHM6, SWI3C, AT4G01570, AGO4, MAP1B, AT4G03827, AT1G68845, AT5G53680, IRX14, AT2G30710, AT5G40250, AT1G06000, AT1G66534, AGO7,
AT1G63010, AT5G26080, AT3G57250, AT5G20950, AT5G61050, AT1G67328, AT1G19160, IDD16, AT1G49030, AT2G26920, AT5G10060, AT1G63100, HO3, AT1G48280, AT5G63040, AT3G19850, AT2G30680, AT1G77660, EMB1144, AT5G42490, AT5G35023, AT1G34110, AT1G21670, AT4G00413, AT3G17050,
AT1G03820, AT1G01980, AT5G27889, PLP9, LSM1B, AT3G17090, PHO2, AT1G69680, FLD, GTL1, CK1, AT3G44620, RALFL15, AT1G28007, AT4G22050, TT10, NPSN12, AT3G03590, AT1G34420, HGL1, AT1G18485, MTO2, AT1G57660, AT3G11405, AT2G34185,
DEG3, AT5G55600, EMB2024, AT1G22180, AT5G67640, CSLD2, BGLU22, PWD, LAC2, AT1G64610, PCS1, NF-YA7, AT1G19030, SLAH1, GPAT4, AT3G24250, AT3G42850, RCN1, SESA2, AT3G47150, RLP36, EMB1586, AT3G26860, AT4G24175, SKIP3,
AT5G52552, G6PD6, AT3G03610, AT4G39280, FRS12, AT4G02340, AT5G66500, AT5G16010, AT5G13090, AT2G15980, AT1G05120, AT2G45126, AT3G57790, AT5G28285, AT2G07660, PERK10, AT1G19715, AT1G76740, PGSIP8, AT1G15370, UXS6, HERK2, AT4G00890, PYL1, AT1G12670,
NRT2.3, AT5G16280, AT1G66810, IAA29, AT5G01790, IOS1, IQD22, AT3G02610, AT3G13980, EXPA21, AT5G63200, AT5G15810, BUBR1, AT1G77932, SBT1.3, AT1G52100, RPS1, DLAH, AT2G04220, AT4G19829, AT1G17010, AT2G38600, AT1G63430, AT3G26750, AT5G28180,
MBD9, UBC23, AT1G32670, ARP4, AT3G08680, ABC4, HON4, AT1G61970, AT2G38995, FRU, AT1G03920, FC2, AT4G09760, PAP16, AT2G18690, AT3G04980, AT5G07740, AT1G68680, AT3G25260, HHP1, ENODL12, EDS1, AT4G11310, AT5G28040, AT5G35205,
VSP2, AT5G56260, CSD1, AT4G36440, AT5G17570, AT2G42760, AT3G43750, AT1G78530, AT5G61910, AT1G73170, AT4G12290, AT5G40500, AT2G30120, CP29, AT2G21120, AT3G62310, AT1G77730, AT3G43110, TPP2, RHC1A, AT4G18596, AT5G14680, EIF3G1, MAPKKK6, AT2G23540,
AT1G76550, ORP1C, TOPII, AT5G48540, TBP1, AT5G32460, AT2G27060, ARFB1A, NIT1, AT5G14940, VSP1, AT3G32925, TTN5, AT2G16810, AT5G56880, AT3G12540, WIT2, AT5G09830, EMB3131, RLP22, AT1G70630, AT3G19970, ZFP1, ABCI19, AT3G11780,
AT2G43386, WAK4, RAB8C, AGO5, AT3G03570, AT3G11960, AT1G33950, AT2G04510, AT1G75880, AT3G20620, URO, AT5G26330, AT5G60580, NCRK, GSL04, AT1G60900, AT4G08695, AT2G07550, AT1G70790, AT5G26800, AT2G30090, MRN1, AT4G20350, SRS, AT4G28450,
AT5G56570, AT4G11450, AT5G37530, HA2, AT3G22142, ERF1-3, AT3G01085, AT5G42740, HDA2, UGD2, AT2G29820, PIL6, arpc2b, AT1G09500, RTFL19, AT2G11820, AT4G18310, AT1G57650, AT4G31860, AT1G56540, AT1G11510, AT5G51740, AT4G21880, GRP23, AT1G15120,
MMT, RLP1, GRV2, AT5G66820, AT4G09690, AT5G50410, RFC1, AT3G07010, AT4G38860, SAM-2, AT1G42888, AP4.3A, AT4G32910, ACX4, AT1G23052, AT1G44920, CYCD2;1, AT4G08510, FIP1, AT2G44500, AT4G22310, FMO GS-OX3, RECA3, AT1G52180, scpl48,
AT4G22490, SCRL6, AT5G11360, AT5G61550, AT5G19500, AT5G51250, AT4G16162, AT5G27895, AT1G12030, TPS12, CHX21, TMT3, AT5G42850, AT1G34020, CYP81D8, SULTR1;2, MYB3R-3, MLP168, ABI5, AT4G19370, ABCG18, PRA1.B2, AT3G26440, CCH, AT5G13100,
IAA2, LysoPL2, AT5G11090, AT5G12300, SDR1, AT1G30290, AT4G14190, AT3G13226, JR1, MES9, AT4G23080, AT2G16010, Rap2.6L, AT2G13705, AT4G31100, GLDH, CYP716A2, AT5G02680, LIS, NAGK, AT1G66920, AT1G05660, PEX1, p24beta2, AT5G38730,
AT2G35410, AT2G34910, AT4G33400, AT1G26270, AT3G12040, RBP47C, AT2G33950, RAN-1, AT3G19100, APY1, AT4G13840, FKD1, AT3G25630, AT3G29633, AT4G26220, NFXL1, AT2G41990, AT3G54240, SVP, AT3G57157, MSRB2, AT3G19890, AT1G67060, AT1G33900, IAA34,
PDE340, CYP706A3, HP6, AT1G10090, CAD6, AT5G41680, AT3G11600, SPC98, AT2G29628, AT3G07500, AT1G73110, AT3G18720, PMEPCRF, AT4G26005, AT3G12950, AT1G56420, CDF3, EM1, MAPR3, pde194, AT3G25150, AT1G20270, BARS1, AT5G26320, AT4G11190,
PME61, WRKY72, KCS13, AT1G14560, AT2G42990, ADL6, AT4G17210, AT3G16760, AT3G58930, AT1G07440, AT1G61920, PTR5, DPB, AT1G58420, AT5G28642, KNAT4, AT3G05320, PERK4, PRORP2, AT3G58570, AT1G42698, AT3G28550, ATCSLA09, AT1G79529, AT1G33709,
RHS17, AT3G23620, AT5G08500, cPT5, AT5G18730, AT3G42256, AT3G45050, AT1G47740, AT2G45290, ACT8, AT4G04960, IAA16, CUE1, AT4G21895, DHAR3, CDC27a, CYP51G1, DUF4, AT5G28710, AT1G72070, AT1G14455, AT4G28350, AT4G25320, AT1G02770, SAC3A,
UGT89B1, TPPH, INP1, AT1G12890, AT5G22860, AT5G53100, IRE1-1, AT1G55820, CYCA3;4, AT4G32272, Pnsl5, OFP17, AT4G06635, AT1G05562, AT1G28410, AT5G59110, DL1D, AT2G01480, TPX2, AT3G23530, AT1G56490, AT1G17430, AT1G70780, AT1G21740, AT3G25660,
AT1G47820, AT2G41170, AT4G14622, AT5G26710, ACBP6, STY2, AT5G16100, AT2G35140, CRY3, AT5G39990, UTR3, AT4G15820, AT3G12030, MBD12, AT5G47940, AT5G24915, AT5G03610, AT4G29100, PUB39, AMT1;1, AT2G07788, AT2G42470, LCR28, AT1G22600, AT3G54980,
AT1G78750, AT1G54530, AT5G19510, AT3G30310, PRL, CRTISO, AT3G30733, WRKY56, AT3G49350, CPK32, AT1G09932, AT4G34600, AT2G05800, AT3G42178, AT3G52072, DEG10, AT4G25930, QUL1, AT2G37140, AT3G62140, AT3G12370, AT1G07795, AT4G09040, FUS9, ARC6,
AT1G21864, AT2G36550, AT3G03670, BIP1, AT5G50111, DER2.2, EDS16, AT5G07380, CLT3, OFP13, AT1G34280, AT1G75490, AT4G23740, AT3G20015, CKX6, IQD11, AT5G39000, AT3G05070, KAB1, AT4G18690, HCF101, Z-ISO, AT3G42476, AT3G14970, SVL3,
CID9, MIR866, AT3G17225, AT3G02530, HIPP27, AT2G25920, AT3G20260, AT1G47440, AT1G63290, AT4G19180, AT4G11860, PDLP4, DOF4.5, NUDT7, MFDX2, FUG1, AT3G48970, CLPP3, AT5G42620, VEL1, AT5G22100, BIN2, AT5G18650, AT3G46470, CRR1,
ABO6, AT1G23205, AT4G03790, KNAT1, AT5G34840, AT1G54050, AT5G42670, AT3G51710, AT1G08390, UF3GT, RFR1, AT5G61190, AT4G23090, IAA15, AT2G03370, AT1G36225, AT1G63560, AT2G13120, ARI5, AT5G57290, MIR167d, CYCD4;2, ABCG28, ARPC4, AT2G36340,
AT5G48700, TOC1, TRM4, AT3G47840, SYN4, AT2G30700, HIPP25, AT4G32915, AT5G24640, AT3G08640, GTA2, AT1G61610, PRIN2, ARAD2, AT5G05050, RNL, CPK7, SULTR3;1, ABCC10, AT1G20967, ICK6, AT3G23245, AT1G29660, HOS10, AT2G14692,
AT3G50780, GAMMA-TIP, GLYI4, CYP86A2, PWP2, SRS6, DOF2.4, AT1G27285, TT4, AT5G22200, MES6, Y14, TRX3, AT1G14460, AT2G03915, AT1G69140, AT2G43261, HHP2, APS2, ATSIK, NdhU, FH3, AT5G64501, HB18, AT1G35710,
AT3G21945, AT3G30300, CBL, AT1G45010, AT1G22060, SCL8, AT1G77910, AT3G30212, ABCC11, LpxK, ACLA-3, ZW9, NAC3, AT3G10986, PRP1, AT3G33169, AT3G43060, IBS1, PERK8, MMH-1, AT5G32513, AT4G17440, AT5G43720, AT5G45790, AT1G21400,
AT1G23037, WNK10, D27, AT5G65400, AT1G23450, LCR73, AT5G52770, AT2G25310, BGLU45, AT5G43695, PP2-A4, USP, AT3G62730, DAF1, AT3G30250, CYP78A7, AT3G63380, AT3G15980, MPK7, AT2G31740, AT3G29720, AT5G08310, GSTF4, AT1G52347, AT1G56020,
AT4G21910, MYB58, AT3G55420, AT3G13660, AT5G44540, AT1G58070, AT4G01995, PPDK, AT3G16940, NAP57, NEK5, AT2G37960, AT1G70885, WPP1, AT5G46840, MIRO3, MDAR6, AT5G14470, ENODL18, AT1G28080, AT2G18770, AT5G09655, AT1G68270, VEP1, AT5G59670,
AT5G16590, G3Pp1, KCS11, UCNL, HMT3, STN7, OEP16-1, CPZ, ABCB27, AT2G13180, AT5G66070, JP630, AT5G32605, CDG1, AT1G21695, AT2G30310, PDX1.1, LDL2, AT5G35930, AT1G36790, AT1G76460, MIR168b, AT1G48610, SNX2b, AT3G32050,
MEE47, AT1G57710, VPS37-1, AT5G23520, AT4G13760, AT2G25590, AT1G42110, AT4G20920, GSTU18, VPS54, AT5G43570, AT1G65140, CLO4, AT3G50340, AT2G47370, ATCSLA15, TRM15, NAS4, AT5G66220, AT5G44270, TBL15, AT1G07840, AT4G16267, PDF1, PAP24,
ATSDI1, ALPHA-VPE, AT1G07270, AT4G05030, AT1G02990, POLGAMMA2, ECI1, AT2G22590, AT2G19380, AT5G38890, AT5G32060, MAP1A, AT5G51540, RBP47C', AGP2, HB-3, FEZ, AT1G62333, AT1G31355, AT5G16610, ABCG33, AT3G07210, AT2G05200, AT5G15300, AT3G07200,
AT3G12650, CPNIFS, AT5G64816, AT1G53260, AT5G51980, AT2G23300, AT1G15385, GAUT3, AT4G25790, AT3G23750, emb2444, LAP3, AT3G05830, GSK1, PP2-B14, GONST3, CHX25, TLP5, AT1G42490, NRPB6B, CW7, AT4G27570, AT3G49950, OSM34, AT2G05970,
AT5G64730, AT4G14342, AT5G03010, AT2G15815, IRX6, AT5G14230, AT1G36185, ROL5, AT2G45750, PP2-B5, MYB1, AT4G25020, RBP45A, AT2G20110, PRORP1, AT3G50685, CBR, OTP87, SHN1, AT4G26450, AT5G10310, AT5G19210, AT1G15540, AT2G41730, AT2G36290,
DIS2, AT3G11325, AT3G24240, AT1G53400, AT4G28890, NPH4, AOP2, AT1G12000, AT2G06296, AT3G16300, AT3G09385, AT4G03920, SCPL34, SWN, AT4G16870, AK-HSDH I, PHT2;1, AT1G69030, MRE11, AT4G06568, RPL3B, AT1G80610, AT2G15260, AT2G31210, CSDP1,
AT2G42970, MYB68, AT2G38365, AT2G44820, AT5G05840, MYB102, AT4G23760, AT1G15740, AT3G26700, AT3G59940, AT5G16740, AT1G64600, AT3G09000, AT1G57613, AT1G08610, AT3G30755, AT1G50180, BETA-OHASE 1, AT3G18570, AT2G34800, IQD6, AT1G63060, AT2G31590, AT1G79480, AT3G16060,
AT2G30720, AT5G52500, AT5G37000, CIPK19, Phox3, AT3G29680, NEF1, AT2G17064, AT1G35700, AIL7, AT5G62780, MPK18, AT5G45950, AT1G67635, BPC6, ZML2, AT1G05270, AT4G14160, AT3G30875, AT5G58375, AT4G03140, ALDH2B7, AT1G42430, AT3G51750, AT2G05803,
AT1G21810, J8, TMN7, AT5G37340, ADT5, AT4G39550, AT5G44400, MIR408, AT1G24000, NTRB, AT5G49860, AT1G64270, PAP85, AT3G50350, AT2G18721, TOR1, AT2G16005, KAT3, AT5G54030, AT2G07744, AT2G45620, AT4G19925, AT3G15770, AT4G22066, AT1G07119,
AT3G47560, AT5G29015, AT3G28790, AT1G23390, PGM, AT4G25710, GH9B8, AT5G35207, PnsB4, CYP76G1, AT3G60270, AT2G44578, SYP61, PHT1;4, AT4G36032, AT5G03380, AT4G16900, SAF1, PDX2, IDL1, ABCG2, TUA3, AZG1, EMB1444, DOF2,
AT1G53635, AT5G14030, QQT2, NF-YA6, AT3G52480, DDL, AT4G40045, AT3G60060, AT1G67148, LHW, AT3G42721, AT1G80520, AT4G08345, CLV1, AT3G05602, AT2G17920, AT3G41979, AT4G30872, AT3G50570, AT3G46920, LHCB2.1, AT5G01320, AT2G05812, AT4G04635, AT4G16550,
FaTA, TRO, AT5G48655, ADS2, AT3G10760, AT5G26600, AT3G44000, AT1G51300, AT3G58130, AT5G59740, PSD1, AT4G08230, AT1G19330, AT5G65990, CIPK12, PRK6, AT5G16567, MT2B, ZF2, LACS8, AT1G58248, AT3G54100, AT3G13240, EXL4, WRKY54,
AT2G26110, NRB4, PUM21, PME3, NRT2.2, AT5G35230, RDUF1, AT3G16210, PAA2, APG5, AT1G33135, HY5, AT1G35420, RGF9, AT3G11280, APS1, AT4G20030, AT4G13600, CPUORF7, AT1G32290, AT1G05790, AT4G11610, AT1G03830, AT5G36937, AT1G30720,
AT1G55340, SK19, AT5G12970, GH9A4, AT3G14172, OXA1L, AT4G22485, ST4B, AT1G07560, AT3G43200, MAN7, AT1G66110, AT5G08250, PTL, ATP-PRT2, TRFL1, CYP702A3, AT4G39860, AT5G64950, AT4G21820, AT4G16165, AT1G06550, AT2G46550, AT1G36732, AT5G24260,
AT2G14550, DRP4B, AT3G54290, GIS2, AT5G18970, GID1B, AT3G08530, AT5G21280, AT3G21330, AT4G22650, AT2G36854, DIM1A, ILR3, PUM11, AT2G31670, AT2G25280, AT1G69543, AT5G39220, AT2G25975, AT4G07583, AT4G17590, GGH1, AT3G26630, ABCB20, HAT2,
AT2G17525, TTL, PERK2, TRS120, NUDT11, AT3G22270, AT1G75970, THI1, AT1G26930, MYB43, BPC1, SMT2, RGF8, AT3G19010, LSH7, TYRDC, PS2, AT1G61795, ACO1, AT3G61550, AT1G34040, ALDH6B2, MYB32, AT1G19840, AT3G26930,
AT3G49320, AT1G31850, HMT-1, GSTL3, CYP77A6, ATPMEPCRD, AT2G46308, AT5G22040, XND1, AT2G13274, UMAMIT40, AT1G17277, AT2G11773, AT2G36370, AT1G06720, AT4G35530, AT2G02060, UMAMIT31, AT2G25220, CYP710A2, AT5G45290, MIR867, AT5G46871, MYC2, SUS1,
OSB3, AT1G25430, AT5G26700, AT2G42730, AT3G30838, AT1G06540, AT3G14380, AT1G55546, AT5G22780, REV3, AT1G27000, AT4G14060, AT3G12590, ATGA2OX1, AT2G44400, AT3G04050, AT3G10590, AT1G55535, alpha-ADR, AT2G36810, FAR7, AT5G48220, AT5G29762, AT5G28926, AT4G26880,
XTH33, SIM, AT3G06335, MYB107, AT2G31345, AT5G23170, ORP4C, LYK5, RLP16, AT2G38152, PEN2, AT1G36910, AT2G30150, AT4G11180, AT5G44440, MYB6, AT4G22505, AT1G22540, PLA-I{beta]2, AT1G74120, PER64, KCO5, AT3G03100, AT5G22700, AT5G06190,
RMA3, AT5G09240, AT3G53403, AT5G11010, SHV2, AT5G43175, MTHFR2, AT3G15080, FP3, PIF7, CYP705A33, AT1G32710, HR1, TRM10, AT3G48344, AT4G37420, AT4G27852, AT2G01010, EXLA3, AT4G26540, AT3G03700, AT2G25100, AT5G40270, AT1G02030, AT4G01975,
AT1G09880, SRF6, AT2G47530, ZFP8, AT3G44770, AT3G46340, UBP21, AT4G06700, OBF5, ATG8G, AT3G23200, MYB101, AT1G73760, AT1G67890, AT2G38580, AT1G07220, AT4G21445, AT1G19397, AT1G44542, VPS24.2, AT1G78990, AT4G27340, NAC014, ASF1B, AT1G12570,
AT5G12360, AT3G32031, 5PTase12, FRUCT5, AAP1, CDC20.2, MAC3B, AT4G13050, AT1G54950, AT3G17500, PGK, PIP2;5, AT5G16890, FADA, AT3G06570, MAKR3, ACA10, LTPG2, AER, AT2G21340, ckl10, AT5G41250, PEN1, AT1G05340, AT1G80690,
AT1G52440, CBL3, AIB, sks5, EMB3123, AT3G28170, AT2G04910, AT3G10970, AT3G02460, AT1G68500, AGD6, AT1G72490, AT3G61610, AT4G08730, AT1G30475, CLV2, AT2G31050, AT1G19390, AT2G42960, AT1G05805, PLDDELTA, ABCI20, AT3G04160, BLH2, AT3G43290,
AGP24, CcdA, AT4G17483, AT5G55856, AT3G30885, FAR1, AT1G63230, AT5G51910, RAPTOR1, CP12-2, AT3G26110, NS1, AT2G02830, AT2G43180, AT5G03668, TBL13, RAD52-2, HTH, RLP19, MYB51, TBL8, AT4G11800, AT5G03660, DJ1F, AT5G42765,
AT2G02440, AT2G29360, AT1G23050, AT2G35208, AT2G03390, IAA1, AT2G38100, AT1G68440, AT2G16610, AT3G13950, AT1G34580, WCRKC2, UMAMIT41, AT2G19290, AT1G76065, UBC25, AT2G43800, AT4G02555, AT4G14780, AT4G27652, NIA2, AT1G19230, AT5G15740, AGP30, ILL6,
CDI, LGT9, AT3G29153, AT2G42060, MYB23, AT5G26360, AT4G23970, SVR3, AT1G60095, AT5G56890, AT2G18150, AT5G22820, AT5G60022, AT5G16040, EXPA6, AT2G24140, AT3G45680, ST2A, AT2G44430, AT4G08967, AT5G16300, SERAT2;1, AT3G60420, AT5G27120, AT2G03505,
EMS1, AT1G51745, WNK2, AT3G42420, RXF26, ALC, UMAMIT45, AT5G60710, AT5G54830, AT3G30147, OLI2, AT1G69080, AT3G61750, AT2G27770, AT1G79640, AT4G04750, AT1G62305, AT4G33565, CID12, AN, FOLK, AT3G59850, AT1G70130, AT3G33293, AT2G42485,
AT5G06370, AT3G52870, GRF2, AT3G01590, AT3G18560, AT2G44710, NRPC1, AT3G57785, PI4K GAMMA 4, RAN2, AT3G01325, CRK30, AT2G12660, CYP71A12, AT5G10750, AT1G45242, AT1G72250, AT4G15810, AT4G21903, AT1G13550, AT3G18530, AT2G19460, AT5G24240, AT2G37200, CSLA03,
AT2G01023, AT2G27900, EMB2083, AT5G07710, RPB5E, AT3G24230, AT1G64710, AT3G29156, PMT6, ECB2, AT3G29130, AT1G12460, AT1G29070, AT5G24490, AT3G30790, AT2G16710, SEC15B, AT2G32870, AT1G02740, AT1G65920, APT1, AT4G24840, AT4G25920, AT5G09445, OBP1,
CYTC6A, AT4G38980, AT1G07520, AT4G40085, AT2G11410, AT4G36210, AT5G25360, AT5G09880, AT1G34360, AT3G22730, AT2G25482, RLP12, AT3G49230, AT4G23530, AFP3, AT5G27110, IPP2, AT5G66770, GYRB2, CRK32, AT3G26590, AT5G08660, TCX2, AT3G29787, AT3G14395,
AT5G43830, F3H, AT1G72510, AT3G50200, AT2G30960, AT5G39230, AT2G33710, HUB1, MEE32, AT5G42690, AT3G44205, ADT1, AT1G24485, AT2G20100, ABCC2, TCP14, scpl23, AT5G10970, AT2G44780, AT5G44568, AT3G42835, QPT, MEE23, AT3G33157, AT5G65760,
SOL1, NAC042, BRIZ2, AT5G65340, PUB17, MUG1, AT4G08455, ABCG3, AT5G62240, MIR171c, AT4G08600, AT4G04407, AT1G64100, MMD1, AT1G09665, AT1G26620, AT2G01800, AT3G01860, AT1G54610, AT4G19730, AT4G34065, AT2G40720, AT3G62360, AT4G00320, AT4G12220,
AAC1, AT5G47700, AT1G32530, ASP5, AT4G06569, AT1G63140, SLP3, TBL7, AT5G24080, AT1G52800, AT1G68960, AT4G30170, GolS3, LSMT-L, AT1G63860, FTRA1, MYB73, EOL2, MEF21, CYP86A7, AT3G63040, AT3G15940, AT2G27940, AT1G55200, AT4G31880,
AT1G47480, AT4G01985, AT5G49120, AT1G66660, CRL2, RAD50, AT1G35830, SUT4, ADCL, AT5G25820, AT2G39110, KNAT7, GR1, AT3G48760, AT5G42760, AT2G38823, SMAP2, AT2G18917, PAL4, AT3G12915, GH9B5, AT2G31040, FUT3, AT1G16100, AT5G35605,
AT5G35570, FIB4, AT4G29650, HCD1, AT1G78230, AT2G34190, AT3G42727, AT1G28090, ABCG10, AT5G02530, AT4G04730, Hsp81.4, AT2G11490, AT2G41040, ARAC5, AT3G62200, CKL13, CPK21, AT1G32690, AT1G73430, AT3G52260, AT1G52565, AT2G34010, WPP2, CESA2,
AT1G29740, AT3G02030, AT1G53600, MYB114, AT1G05140, RUL1, GSTT1, AT1G65365, NFD6, AT1G02590, MIR159c, AT4G35170, AT5G55210, AT3G01880, NUDT18, XERICO, AT3G23370, AT1G36150, AT2G31220, PHYLLO, AT2G24800, AT5G42150, AT1G62320, AT5G32975, AT2G46375,
AGP9, AT4G23500, AGL16, AT2G01790, AT4G19740, AT1G59970, SK42, AT5G24350, AT2G38900, AT1G51110, AT1G75570, AT1G49230, TRFL5, AT1G48580, AT1G14230, AT1G77340, WNK8, AT1G26690, AT1G19660, AT3G10350, NF-YB2, AT4G06571, AGL31, AT5G13560, FBA4,
SK2, AT2G39910, AT3G30841, TPPD, MIR831, AT5G64401, AT3G46500, AT1G44478, GEM, AT3G09375, HAB2, AT4G29030, AT1G64490, KEA1, AT3G46990, AT3G02790, MYB108, AT5G40140, AT4G28780, AT5G01365, CCP1, AT1G36730, KCO2, AT3G63460, PAM68,
AT1G22767, AT5G53030, AT4G15545, RTFL15, PTAC3, AT2G10990, AT5G07800, AT5G50420, AT1G12244, AT5G21100, AT5G43590, AT2G47350, SUB, AT5G02460, AT4G04120, AT5G47530, AT3G51950, AT1G55040, OEP16-3, AT1G44940, AT2G41415, AT2G31425, AT5G38820, DCP1, AT2G01840,
XTH30, SEX4, AT4G00670, DEK1, CYP81D5, AT2G13440, AIP3, TFL2, AT2G03230, AT1G36840, CYCA1;2, SCPL13, SNG1, GSTF12, RABA4E, MMP, AT5G61835, AT2G37130, AT1G30590, AT3G12775, AT4G34950, AT5G38378, AT1G67050, SCAB1, AT3G11500,
LBD38, AT3G13510, AT5G40605, AT1G05290, chr31, SSL3, UBQ7, TBL32, AT5G12420, AT5G57840, AT4G34180, CRR28, AT1G53163, AT1G28135, AT1G24250, AT5G67200, RECA2, DMS11, BIR6, AT4G39520, AT3G15600, AT2G15030, VAMP725, AT1G78250, PUP14,
AT1G33510, TPI, HSD6, AT5G42310, AT3G11100, UBQ12, AT1G29880, AP3, AT3G22961, AT2G11240, AT4G14272, AT1G04140, EDA30, AT5G01890, SPL7, AT1G72810, AT1G47940, AT2G29340, AT1G33440, AT5G14980, AT5G58160, AT5G59770, AT1G16810, AT4G39420, HSP81-2,
THO5, CPK15, NERD, AT1G73470, AT1G68630, EIL1, AT5G27505, SIP2, AT2G33680, WRKY42, AT1G05135, AT1G20640, TCP20, AT5G18350, AT3G26730, BRL2, AT4G34480, AT5G06980, AT3G61960, HSC70-1, AT5G46877, AT2G39020, AT5G28469, STT3A, AT5G52690,
COB, AT5G41140, VDAC3, AT5G40070, AT1G21530, MES10, AT3G25270, AT1G21990, PBC1, AT3G42970, PID, AT3G18773, AT1G10410, AT5G17460, AT4G04293, BCS1, BGLU11, GTG2, AT5G43620, AT5G16550, AT3G51510, RAN1, HPR, AT4G08868, AT5G47830,
AT2G27228, ATE1, AT1G12500, MC3, AT5G41685, BGLU46, AT5G28821, AT5G55507, PYR1, AT2G22080, AT3G52660, GORK, AT3G12020, AFB2, AT4G26980, FIP2, AT1G21140, AT1G45163, AT1G79100, AT5G53780, AT1G29630, TROL, GolS1, TH8, AT4G13100,
pBRP2, CSLA11, PRP2, UBC4, AT3G21215, AT4G39720, AT5G35341, AT5G18770, PARVUS, AT3G53960, AGP17, CER2, ABF3, AT4G29000, AT3G04540, AT5G23920, WRKY33, AT5G60330, NRT1.6, SnRK1.3, MAPKKK9, TTL1, AT1G69190, AT1G02136, AT2G04490,
AT1G01080, RABH1c, AT1G10350, SOT16, ING2, RCF3, AT3G13990, AT5G01670, TIM17-3, AT4G17908, AT1G80220, AT4G25890, AGP14, AT3G10915, AT1G31710, PSI-P, AT2G03270, LBD37, AT5G50360, S6K2, AT4G10030, EXO, PAP5, PDE329, AT1G51520,
AT3G28040, AT5G25800, AT4G19980, SR45a, LBD25, AT3G50380, ALIS1, AT2G43620, AT1G32970, AT3G55840, BIG, MLO5, AT2G05518, AT4G30760, ATH13, LCR42, THO7, AT1G68568, AT3G19330, AT2G28280, AT3G11310, FAF3, DUR3, AT1G63870, AT2G28790,
AT4G21110, ARR9, AT3G11590, AT3G60318, AT5G10210, AT2G24945, AT4G19645, DAG1, AT5G14520, OFP5, AT1G43260, AT2G20420, AT5G12060, AT1G32910, PMAT2, AT5G42053, AT1G51805, AT1G02150, AT5G24430, AT5G48575, AT2G05500, AT5G16680, AT1G61060, AT4G13265, AT4G16150,
RPT2, AT2G21160, AT4G11680, AT4G11642, AT2G22420, AT5G60160, AT3G52527, AT2G25360, AT5G65687, UGT71B6
